Gene list: PMC4495416-srep12003-s1.pdf-21-TNIK TNIK
Species: Homo sapiens
Database: Enrichr library Rummagene kinases
Study: PMC4495416
Set type: gene sets mined from supplementary tables of open-access papers
Resource: https://rummagene.com/

Genes (22):
- BBOF1 (basal body orientation factor 1)
- CDC42EP3 (CDC42 effector protein 3)
- CHIC2 (cysteine rich hydrophobic domain 2)
- EGFR (epidermal growth factor receptor)
- EHD2 (EH domain containing 2)
- ERN1 (endoplasmic reticulum to nucleus signaling 1)
- GJB2 (gap junction protein beta 2)
- IGF2 (insulin like growth factor 2)
- KRT81 (keratin 81)
- LMO7 (LIM domain 7)
- LYZ (lysozyme)
- MIMS1 (mitochondrial inner membrane structural 1)
- MPP4 (MAGUK p55 scaffold protein 4)
- NFIL3 (nuclear factor, interleukin 3 regulated)
- NOL3 (nucleolar protein 3)
- PDXP (pyridoxal phosphatase)
- PFKP (phosphofructokinase, platelet)
- PORCN (porcupine O-acyltransferase)
- SLC25A36 (solute carrier family 25 member 36)
- SPEF1 (sperm flagellar and cilia associated 1)
- TNFSF4 (TNF superfamily member 4)
- TSC22D3 (TSC22 domain family member 3)
